# zinc ion transmembrane transporter activity

Organism: Candida dubliniensis CD36
Source: Gene Ontology annotations
Aspect: molecular function
Evidence codes: IEA electronic annotation

Enables the transfer of zinc (Zn) ions from one side of a membrane to the other.

Genes annotated directly (1):
- ZRT2 (low-affinity Zn(2+) transporter): enables, IEA

Identifier: GO:0005385
Parent terms: is a transition metal ion transmembrane transporter activity
Child terms with annotated genes: high-affinity zinc transmembrane transporter activity (1)
